Oral squamous cell carcinoma
Homo sapiens, Enrichr library Rare Diseases AutoRIF ARCHS4 Predictions

Set type: genes associated with a disease
Resource: https://amp.pharm.mssm.edu/geneshot/

Genes (200):
N4BP1, TNIP1, IL10RA, ATXN2L, TPM4, PPP1R18, SMG5, PPIF, PLAUR, PSAP, SEC61A1, NOTCH2, TRIP10, RAB35, SLAMF7, OGFR, RAPGEF1, TICAM1, CAPZB, SLC15A3, NIPAL4, APH1A, INSIG1, CLCN7, ICAM1,
UNC93B1, PPARD, TOM1, MSC, SENP3, CD68, LILRB4, ABCD1, ISY1-RAB43, RELB, RAB7B, CHPF2, GRAMD1A, CCR5, PI4K2A, WDR81, IL1RN, CMTR1, ZNF710, LASP1, CTSZ, LILRB2, SPHK1, MAPKAPK2, RAB5C,
SCAF1, BLTP2, USP12, MOGS, SZRD1, MYO1E, SOCS1, DOT1L, SNX9, MMP19, ARHGAP31, XAB2, NUCB1, ABCC1, KHSRP, MYO9B, SLC2A6, SOCS3, SUPT6H, GANAB, TMEM127, SEPTIN9, SIGLEC1, PFKFB3, ZC3H12A,
CLCF1, TNFSF9, EHBP1L1, B4GALT5, UBE2Z, GPR84, PILRA, SQOR, DHX58, SDF4, METRNL, GRN, RNF19B, LRRC59, PI4K2B, TBC1D2B, BAX, FBRS, HNRNPL, PNPLA6, ANAPC2, TRIM25, TTYH3, FOSL2, ATXN7L3,
LMNB1, KDM5C, HNRNPUL1, EMILIN2, NFKB2, PRRC2A, CHST11, PLEKHO2, ARAP1, TAOK2, MMP14, SRC, FCGRT, GAA, VASP, HELZ2, GRINA, MSN, HIRA, PIK3R5, FURIN, WDR1, SIRPA, KLF16, MAFG,
RIPK1, PTPN1, FLNA, AMPD3, NFKB1, ZDHHC5, CTSB, MAN2B1, U2AF2, UPF1, INPPL1, PTBP1, CH507-9B2.1, TRAF1, PIM3, FLII, NFKBIE, ATP13A3, NOP9, DCAF15, IL27, TRAPPC10, IRAK2, SART1, IER3,
CCAR2, EHD1, GNAI2, PPP6R1, REXO1, CEBPB, CXCL3, TFE3, BCL3, DNM2, DRAM1, ELF4, ACIN1, ERF, ABTB2, NINJ1, CD274, EHD4, SPSB1, DENND5A, EPOP, NACC1, PHRF1, DUSP5, ELL,
CARM1, GAK, MGAT1, IGF2R, GCN1, LAMP1, SLC4A2, SBNO2, CHMP4B, PLEKHM2, CCDC71, KHNYN, MYH9, TMEM63B, EIF4G1, NECTIN2, ARHGEF11, TLN1, ARHGEF2, ADORA2A, GATAD2A, EIF3B, TNFAIP2, TNFRSF1B, CD40
